Organism: Homo sapiens
Source: Harmonizome dataset CCLE Cell Line Gene CNV Profiles
Set type: cell line
Association: gene-cell line associations by copy number variation of gene across cell lines
Measurement: copy number variation by microarray

High copy number (1695):
DGKH, LOC649352, TP53TG3D, RPL23AP7, DEFB109A, PRICKLE2, C12orf42, STAB2, E2F7, DRAM1, WASHC3, IGF1, PMCH, NUP37, PARPBP, PIWIL1, LINC00485, ASCL1, SFSWAP, PAH, CLLU1-AS1, CLLU1, BTG1, CSRP2, ZDHHC17,
PLEKHG7, SLC41A2, ALDH1L2, CKAP4, TCP11L2, NUAK1, FZD10, FZD10-AS1, LOC100190940, MMP17, BRAP, NT5DC3, C1QTNF8, LINC01257, SSTR5-AS1, SSTR5, LMF1, SOX8, PHETA1, CCDC59, PUS1, BBS10, OSBPL8, LINC01619, TPSB2,
TPSAB1, TSR3, BAIAP3, GNPTG, UBE2I, TPSD1, LRCOL1, DDX51, NOC4L, P2RX2, TPSG1, CACNA1H, SH2B3, POLR3B, UTP20, SPIC, ARL1, PGAM5, SLC17A8, GNPTAB, MYBPC1, GAS2L3, ANO4, SYCP3, CHPT1,
PXMP2, SLC5A8, NR1H4, POLE, MIR3922, WASHC4, MIR4497, TRPV4, GLTP, TCHP, GIT2, TMEM263, C12orf76, ANKRD13A, MTERF2, CRAMP1, EEA1, UNKL, NDUFA12, RAN, STX2, ANKLE2, DCN, RIMBP2, TDG,
HSP90B1, UQCC6, MIR3652, TTC41P, MIR4303, MIR1251, MIR135A2, RBM33, LOC100505978, METTL25, NTS, RPL6, HVCN1, PPP1CC, CCDC63, PRR25, GNG13, CCDC78, CIAO3, METRN, HAGHL, MIR662, CHTF18, ANTKMT, LOC100130238,
SNORA49, ULK1, EP400P1, OAS1, EP400, OAS3, OAS2, RPH3A, ADGRD1, GALNT9, UBE2N, RPUSD1, MRPL42, ATXN2, NEDD1, FOXN4, ACACB, MORN3, ORAI1, NAV3, SLC15A4, GLT1D1, PRDM4, ASCL4, PWP1,
FICD, ISCU, SART3, CMKLR1, WSCD2, ACTR6, DEPDC4, GOLGA2P5, SCYL2, MIR1827, MIR3177, JPT2, FAM222A, FAM222A-AS1, IFT81, CRY1, RIC8B, RFX4, LOC100287944, UQCC4, TMEM204, MIR3612, C12orf75, MYL2, VHRT,
ATP2B1-AS1, KRT19P2, MIR492, KCNH3, MCRS1, FAM186B, PRPF40B, LOC100335030, CHFR, GOLGA3, PRSS27, OR2C1, MTRNR2L4, ZNF174, ZSCAN32, KERA, LUM, NAA60, ZNF597, C16orf90, BCDIN3D-AS1, BCDIN3D, NCKAP5L, SNORD60, MIR3180-5,
RAB26, MIR4516, HCFC2, NFYB, MAPKAPK5-AS1, ADAM1A, ALDH2, ERP29, TMEM116, MIR1225, PKD1, MIR1252, MMAB, MVK, FAM66A, USP30-AS1, SVOP, DAO, ALKBH2, USP30, UNG, SSH1, MIR617, PAWR, LHX5,
SDSL, PLBD2, SDS, KITLG, RLIG1, CEP290, TMTC3, ZC3H11D, RASSF9, LOC643770, SLC9A7P1, MPG, ALX1, ANAPC7, TCTN1, CUX2, FAM234A, ARHGDIG, FBXL16, RGS11, MSLN, TBX5, TBX5-AS1, PHLDA1, SETD1B,
LINC01089, HPD, RHOF, TMEM120B, LOC440117, RNF34, CORO1C, APPL2, LOC728739, SELPLG, TMEM119, CFAP73, SLC8B1, DDX54, RITA1, DRC10, TPCN1, CCDC154, CLCN7, IFT140, MLST8, TRAF7, CASKIN1, FGD6, BRICD5,
DNASE1L2, E4F1, ECI1, PGP, MEFV, OR1F2P, ZNF200, OR1F1, POC1B-GALNT4, GALNT4, ATP2B1, LIN7A, MIR618, LINC00943, LINC00944, TIGD7, ZNF263, ZNF75A, LINC00921, NR2C1, TUBA1B, TUBA1A, TUBA1C, TMBIM6, TROAP,
DNAJC22, C1QL4, SPATS2, NLRC3, MIR331, MIR3685, VEZT, MIR3178, IFT38, NAA25, FAIM2, LOC283332, NTN3, TEDC2, TBC1D24, ATP6V0C, AMDHD2, CEMP1, ABCA17P, CCNF, WFIKKN1, METTL26, MCRIP2, WDR90, RHBDL1,
RHOT2, JMJD8, WDR24, STUB1, EID3, GLT8D2, TSPAN19, LRRIQ1, ZNF10, KCTD10, UBE3B, PTX4, MYF5, MYF6, TRAFD1, GLIPR1L1, GLIPR1L2, ANAPC5, DTX1, RBM19, USP44, SLC25A3, PTPRQ, SNORA53, NAP1L1,
ATP2A2, GPN3, VPS29, FAM216A, PPTC7, RAD9B, ARPC3, LMBR1L, DHH, PDIA2, FBRSL1, MIR5587, LINC00235, MIR3176, NHLRC4, CAPN15, TBX3, NME4, PIGQ, PRR35, PGAP6, DECR2, LOC100134368, PSMD9, AXIN1,
BCL7A, CFAP251, FIGNL2, SCN8A, LINC02393, CAMKK2, KDM2B, ACVRL1, ANKRD33, POLR3K, MUCL1, LINC00615, CCER1, TAMALIN, NR4A1, ATG101, ACVR1B, OR6C75, OR6C3, LOC100128554, SLX4, METAP2, NOPCHAP1, IGFALS, SPSB3,
NUBP2, DNASE1, HAGH, RMST, EME2, MRPS34, NME3, SNORA64, SNHG9, SNORA10, SNORA78, RPS2, MAPK8IP3, DPY19L2, ZNF598, GFER, NHERF2, MSRB1, NPW, SYNGR3, RPL3L, NTHL1, NDUFB10, TBL3, NOXO1,
RNF151, ZNF268, HS3ST6, FAHD1, RASAL1, MEIOB, LINC00254, TELO2, PPP1R12A, CEP83-DT, MIR5700, SRRM2-AS1, SRRM2, ELOB, SOCS2-AS1, SOCS2, LARP4, MIR4717, MIR3677, MIR940, RNPS1, ABCA3, CACNB3, KMT2D, RHEBL1,
P2RX4, CERS5, COX14, GPD1, SMARCD1, ASIC1, HECTD4, PRPH, ZNF605, LINC01465, MIRLET7I, MON2, AVPR1A, SLC6A15, ZSCAN10, ZNF213, ZNF205-AS1, ZNF205, KRT80, TMEM233, PRSS21, AQP6, AQP5, AQP2, RACGAP1,
PRSS33, PRSS41, ZG16B, PRSS30P, FLYWCH2, KREMEN2, FLYWCH1, PRSS22, IGSF6, METTL9, MAPKAPK5, CAPS2, ACAD10, TSC2, AMDHD1, LUC7L, LINC02874, ZNF140, SNRPF, LINC00939, LOC728084, OTOGL, TMPO, TMPO-AS1, SYT1,
MKRN9P, CCDC92, RXYLT1, MLXIP, KICS2, MRPL28, RAB11FIP3, RAB40C, GARIN6, DCD, LACRT, GLYCAM1, ABTB3, FAM186A, MIR1293, LIMA1, OR6C1, EPYC, OR6C65, OR6C76, OR6C2, VSIG10, PEBP1, PLXNC1, CEP83,
MIR4472-2, OR6C70, OR6C68, RFC5, WSB2, LOC643339, TMCC3, DIP2B, P2RX7, ELK3, CDK17, ATF1, TMPRSS12, WNT1, WNT10B, DDN, PRKAG1, DDX23, ARF3, FKBP11, RND1, DRC2, PPFIA2, MIR4701, ADCY6,
SPMIP11, MIR4699, ACSS3, FMNL3, ZNF26, CDK2AP1, SBNO1, OR2AP1, TMT1B, OR10P1, CRADD, PRKAB1, LINC00934, HSPB8, TNFRSF12A, HCFC1R1, CLDN9, CLDN6, HIGD1C, SLC11A2, LETMD1, MMP25, IL32, LOC100128770, BICDL2,
THOC6, PAQR4, PKMYT1, GREP1, KCNC2, ATP6V0A2, HAL, LTA4H, ATXN7L3B, NTN4, SUDS3, SMIM22, LINC00592, ROGDI, GLYR1, UBN1, DNAH10, LRRC43, DIABLO, IL31, B3GNT4, VPS33A, SNRNP25, APAF1, IKBIP,
PTPN11, MIR620, NOS1, LINC00507, KRR1, GLIPR1, PPP1R1A, PDE1B, TESPA1, NEUROD4, OR9K2, OR6C74, OR6C6, MYO1H, MIR4498, RAB35, KRT73, KSR2, MAP1LC3B2, LINC00173, OR6C4, HCAR3, HCAR1, DENR, HCAR2,
AACS, TRAP1, CREBBP, OR10A7, RSRC2, KNTC1, HNF1A-AS1, HNF1A, DNAAF8, OASL, SEPTIN12, C12orf43, ZNF500, KRT86, MIR1178, CIT, LOC100507091, MTRFR, MPHOSPH9, PPM1H, CDR2, DNAJC14, TMEM198B, POU6F1, SMAGP,
MMP19, BIN2, GALNT6, ORMDL2, SARNP, GDF11, CELA1, CD63, RDH5, DAZAP2, PDZD9, UQCRC2, TFCP2, CSRNP2, KRT81, ADCY9, RHBDF1, TMT1A, BICDL1, KRT7, CALCOCO1, ATP5MC2, KRT2, SHLD2P1, DUSP6,
LOC100507377, NPRL3, ACADS, POC1B, DDX55, GTSF1, SLC4A8, MED13L, ZNF664, NCKAP1L, KRT72, SPRING1, RNFT2, HRK, ABCB9, MIR4304, ARL6IP4, VPS37B, OGFOD2, HIP1R, CCDC62, CORO7-PAM16, CORO7, PAM16, VASN,
ESPL1, SLC61A1, MYG1, PFDN5, FBXO21, TESC, RILPL2, KMT5A, CCNT1, SNORA2C, KANSL2, SNORA2A, SNORA2B, MIR1291, ZNF740, KRT74, KRT71, KRT82, KRT75, SRRM4, PITPNM2, MOSMO, VWA3A, EEF2K, ZNF84,
UBALD1, C16orf96, HNRNPA1, CBX5, MIR3198-2, NFE2, SMUG1, LINC02381, OTOA, NUDT16L1, MGRN1, HOXC9, HOXC8, HOXC6, MIR196A2, LOC100240735, HOXC13-AS, HOTAIR, LOC100240734, HOXC11, HOXC10, HOXC13, HOXC12, ATF7, LOC100652999,
KRT4, KRT77, KRT3, KRT1, KRT79, KRT78, DNAJA3, KRT76, ZKSCAN2, TMEM132B, MIR4700, UNC119B, MLEC, CABP1, C12orf56, POP5, SNRNP35, RILPL1, MIR3908, TMED2, NUDT4, CHST11, CLIP1-AS1, NAGPA-AS1, LYRM1,
KRT18, CDIP1, KRT8, NMRAL1, HMOX2, RPLP0, GCN1, IGFBP6, HAPSTR1, DHX37, ANKS3, RFLNA, LALBA, OR8S1, GLIS2, ZCCHC8, RARG, NPFF, ANP32D, LYLDT1, AAAS, SPPL3, CSAD, SP7, RPS26,
RAB5B, DGKA, IKZF4, PMEL, CDK2, SUOX, PYM1, ZC3H10, RPL41, PA2G4, SLC39A5, ITGB7, GPR84, MIR148B, KRT6B, KRT6A, KRT5, TNS2, KRT84, GRIN2A, ITGA7, BLOC1S1, BLOC1S1-RDH5, LOC652276, TMEM186,
CARHSP1, RRN3P1, MIR615, FLJ12825, HOXC5, HOXC4, FLJ42627, PMM2, HBM, HBA1, HBA2, HBQ1, CMTR2, AQP8, LCMT1-AS2, LCMT1, LOC554206, MIR193B, MIR365A, SRGAP1, XPOT, NAGPA, HELB, IRAK3, CLIP1,
PXN-AS1, PXN, THUMPD1, ALG1, EEF2KMT, C16orf89, ZP2, LDAF1, ANKS4B, ABCA15P, CRYM, LOC283335, CHP2, ERN2, PLK1, DCTN5, UBFD1, ZFC3H1, THAP2, FAABTP, NDUFAB1, PALB2, MGAT4C, MIR4718, TRHDE-AS1,
CNPY2, SOAT2, DNAH3, MIR5188, UBC, LOC100507501, TFAP4, BRI3BP, SRL, MRTFB, DEFB4A, CHST4, ZNF19, USP15, TAT, ESYT1, MYL6, MYL6B, KRT83, SMARCC2, ZNF385A, COPZ1, KRT6C, SCARB1, PMFBP1,
ERCC4, TBC1D15, MRS2P2, RAB21, ABAT, TXNRD1, TPH2, COX6A1, TAOK3, EIF2B1, MARVELD3, ZNF821, IST1, ATXN1L, DHODH, SNORA70D, PKD1L3, PHLPP2, TRIAP1, SNORD71, CALB2, AP1G1, ARHGAP17, PARN, RNF10,
EMP2, SEC14L5, LINC02389, CCDC38, ITGA5, EARS2, GGA2, PLA2G1B, SIRT4, MSI1, DCUN1D3, PDPK1, ZNF641, USP31, HS3ST2, EIF4B, APOF, IL23A, PAN2, STAT2, CACNG3, RBBP6, TMEM114, METTL22, SCNN1B,
SNORD92, TARBP2, AMHR2, PRR13, MAP3K12, PCBP2, ZNF23, TIMELESS, MIP, SPRYD4, LOC81691, SP1, NABP2, ZNF664-RFLNA, HP, HPR, PPL, COG7, GTF3C1, TXNL4B, RBMS2, IL21R-AS1, CCDC60, SHISA9, DHX38,
H1-7, COQ10A, CS, IL4R, GP2, UMOD, GLS2, PDILT, NRAV, COQ5, GATC, SRSF9, DYNLL1, ANKRD52, TNRC6A, SLC5A11, ATF7IP2, SNX29P1, LLPH, TEKT5, TMBIM4, TBK1, LEMD3, MIR548Z, MIR548C,
BFAR, PLA2G10, ACSM3, ERI2, SNORD53, SCNN1G, ATP5F1B, BAZ2A, SNORD59B, SNORD59A, DYRK2, LGR5, CPPED1, ARMC5, ZNF843, COX6A2, ITGAD, TGFB1I1, SLC5A2, ZNF267, TBC1D30, RNF41, TMEM132C, XYLT1, POLR3E,
MAP1LC3B, C16orf95, IL21R, KCTD5, SDR9C7, FLJ21408, RDH16, CCDC184, OR10AD1, FBXO31, BLTP3B, RSL1D1, GSPT1, NUBP1, TVP23A, USP7, LOC400548, CIBAR2, LINC00311, LOC727710, MIR5093, MAF, TNFRSF17, PTGES3, TAFA2,
IFNG, NCOR2, AHSP, YBX3P1, ITGAX, ITGAM, RUSF1, NACA, HSD17B6, GNS, BCKDK, PYDC1, PRSS8, PYCARD, FUS, PRSS36, KAT8, TRIM72, IL22, TMTC2, KRABD5, CLUHP3, IRX3, LITAF, BANP,
KDM8, NSMCE1, STAT6, PFKM, TNP2, PRM1, PRM3, PRM2, ASB8, GPR139, SPRYD3, KLHDC4, GXYLT1, SLC7A5, JPH3, CA5A, ERVK13-1, MSRB3, GSG1L, HS3ST4, FCSK, ACSM1, SNTB2, DEXI, KRT85,
CIITA, MIR3182, SLC16A7, ZDHHC7, ZFHX3, GNAO1-AS1, LOC283856, MTSS2, KIAA0513, MIR5189, IL26, ZFPM1, ACSM5, PRIM1, RASSF3, PRSS53, ZNF646, VKORC1, ZNF668, DYNLRB2, SHMT2, COXFA4L2, ARL6IP1, LRIG3, RPS15A,
CAND1, SNN, SAXO6, TRHDE, SOCS1, TAC3, MYO1A, ZBTB39, ACKR5, NAB2, R3HDM2, STAC3, SYCE1L, LOC100862671, UTP4, CYBA, IL17C, MVD, MIR140, ZCCHC14, ACSM2A, DDX19A, ST3GAL2, VPS4A, TMED6,
NIP7, COG8, PDF, LOC100287036, SALL1, RPSAP52, ZCRB1, PCED1B-AS1, PCED1B, WIF1, NTAN1, CRISPLD2, IRX6, LOC100506172, RMI2, VAC14-AS1, IL34, VAC14, MIR3935, CPNE2, CETP, NLRC5, CASC16, LOC643802, ZNF469,
WDR43, HCCAT5, AKTIP, TXNDC11, PRKCB, HERPUD1, SMG1, SLC7A5P1, MIR1228, IRX5, CRNDE, NXPH4, LPCAT2, CAPNS2, MMP2, SHCBP1, SPN, QPRT, CLMB, MIR1910, COX4I1, GINS2, CYLD, NOD2, SLC12A3,
KLHL36, CLEC16A, BCAR4, CNEP1R1, GSE1, HEATR3, COTL1, SNX20, TERF2, FOXF1, C16orf82, STX4, RPGRIP1L, FENDRR, HSBP1, MIR138-2, GDE1, FBXL9P, TMEM208, SHLD2, NEMP1, LRP1, TMC5, APOOP5, CBLN1,
C16orf78, ACSM2B, TSPAN8, HSD17B2, USP10, HSDL1, DNAAF1, PABPN1L, XPO6, LINC00919, LINC02911, TRAPPC2L, OSGIN1, TMC7, COQ7, CYB5B, IL27, CLN3, APOBR, NUPR1, SGF29, SULT1A2, PDZRN4, LOC100506083, PPHLN1,
PRICKLE1, MTHFSD, FOXL1, FOXC2, FLJ30679, CDT1, APRT, MIR4698, RRN3, GALNS, LOC100129617, RNF166, PSMD7, SNAI3, SNAI3-AS1, CLEC19A, CES5A, HMGA2, DDX19B, AARS1, MIR4722, CTU2, NETO2, KNOP1, GTF2H3,
KIFC3, MT1F, MT1B, MT1X, MT1H, MT1G, MT1IP, COQ9, POLR2C, DOK4, MIR1538, TOX3, ENKD1, C16orf86, GFOD2, CCDC102A, CCL17, CIAPIN1, CCL22, CX3CL1, SPAG11A, SLC6A2, YAF2, SNORA70G, CES1P2,
NUP93, RAP1B, ZC3H7A, CTF1, FBXL19-AS1, BCL7C, MIR762, MIR4519, EMC8, ZFP90, C16orf54, GRIP1, ZG16, KIF22, MAZ, PRRT2, SLC12A4, DPEP3, DDX28, NQO1, DPEP2, NOB1, MEAK7, CTRL, CCP110,
LRRK2, ITPRIPL2, LOC613037, CORO1A, NKD1, LOC146513, DNAJA2, LINC00917, HSD3B7, STX1B, ORAI3, LOC730183, SETD1A, CES4A, FBXL19, EXOSC6, CDH3, MIR4719, NPIPB5, HSF4, MATCAP1, NOL3, FBXL8, EXOC3L1, TRADD,
B3GNT9, ELMO3, E2F4, MIR328, RRN3P3, SMG1P1, PHAF1, TLCD3B, FIMP1, ALDOA, TAOK2, PIEZO1, TMEM219, DOC2A, HIRIP3, INO80E, SENP1, WFDC1, GABARAPL2, ZNF629, FAM90A10, SLC2A13, CES2, PHKG2, RNF40,
CFAP119, VPS35L, KCNG4, ABCC6P2, GLG1, CHTF8, HAS3, ADAT1, FAM90A7, SDR42E1, TMEM170A, MBTPS1, TAF1C, WWP2, NECAB2, ADAD2, SBK1, TMEM106C, CHST6, NELL2, FTO, CES3, PDP2, CA7, MPHOSPH6,
SPMIP8, MIR3180-4, SLC38A4, SYT17, MT3, MT4, RRN3P2, AMFR, NUDT21, OGFOD1, BBS2, MT2A, MT1L, MT1M, MT1E, MT1A, MT1DP, MT1JP, CIAO2B, CDH16, RRAD, ADGRG5, NFATC2IP, MIR4517, LINC00938,
KIF21A, KATNB1, NFAT5, AGRP, RIPOR1, PSME3IP1, ACD, PARD6A, CBFA2T3, CARMIL2, CTCF, MLYCD, USB1, ZNF319, MMP15, LOC400558, LINC00304, CFAP263, ACSF3, OTOAP1, CFAP20, GPRC5B, LOC100507250, TANGO6, DUS2,
MYLK3, VPS35, ORC6, ATP2C2, TENT4B, THAP11, N4BP1, CDIPTOSP, CDIPT, PAGR1, MVP, EDC4, NRN1L, NUTF2, SEZ6L2, ASPHD1, PSKH1, PSMB10, LCAT, CENPT, TSNAXIP1, FBRS, SULT1A1, CDH1, SNORA30,
CTRB2, SRCAP, TERF2IP, HDIP1, KARS1, CBFB, GPT2, ABCC12, REDIC1, YPEL3, TBX6, FHOD1, SLC9A5, KCTD13, PPP4C, PLEKHG4, ABCD2, ZNF423, GDPD3, MAPK3, TWF1, IRAK4, PUS7L, NPIPA1, ARL2BP,
SLC38A8, RSPRY1, COL2A1, NAE1, AMIGO2, TMEM132D, GNAO1, TUFM, MIR4721, SLC7A6OS, PLA2G15, SMPD3, SLC7A6, NUDT7, NFATC3, PRMT7, CD19, ESRP2, RABEP2, DRC7, CNGB1, SPNS1, LAT, SPATA2L, HSD11B2,
PTPRB, MIR4720, SLC22A31, CDH15, PRSS54, SMG1P5, SETD6, NDRG4, CSNK2A2, ABCC11, GINS3, SNORA50A, SNORA46, ZFP1, CDH5, LINC00920, ADCY7, LDHD, GAN, BRD7, ZNF778, RFWD3, RANBP10, ENDOU, RPAP3,
MLKL, FA2H, SNX29, WDR59, KCNMB4, ZNRF1, ADAMTS18, PTPRR, SLC48A1, CPSF6, MIR1279, KCTD19, ITFG1, TK2, IQCK, RACGAP1P1, DBX2, SLC38A7, CMTM2, CMTM3, CKLF, CMTM1, CKLF-CMTM1, CDH11, PLLP,
ADAMTS20, LINC00922, KATNIP, HBZ, SLC38A2, LYZ, YEATS4, SMG1P7, CHMP1A, SPATA33, CDK10, VDR, SLC38A1, MIR548W, ATXN2L, ADGRG3, ADGRG1, PLEKHA8P1, TMEM117, RAPGEF3, MIR484, CENPN, LINC00273, ATMIN, C16orf46,
GCSH, TPPP3, HDAC7, ZDHHC1, CD2BP2, ATP6V0D1, CDH8, GOT2, LONP2, ZNF785, ZNF764, ZNF688, ZNF689, SCAF11, CHD9, ABCC1, SIAH1, LOC100507577, BEAN1, NUP107, SNORD111, ARID2, CTRB1, SNORD111B, COG4,
SF3B3, BCO1, DEFB4B, CLEC18A, NOMO1, ARHGAP9, CFDP1, CMC2, CNOT1, DPEP1, ZNF705B, SPIRE2, URAHP, VPS9D1-AS1, VPS9D1, PLCG2, GAS8-AS1, PRDM7, DBNDD1, LRRC36, SNORD68, SPG7, MARF1, CPNE7, RPL13,
BCAR1, NDE1, CNOT2, TERB1, DCTPP1, SEPHS2, ANKRD26P1, INHBC, DDIT3, MARS1, CDH13, ANKRD11, SH2B1, LOC100289092, ATP2A1, AFG3L1P, ANO6, LINC00937, ZNF276, TBC1D10B, CLEC3A, PKD1L2, ZNF747, ZNF768, SLC35E3,
CMTM4, DYNC1LI2, CNTN1, SEPTIN1, MYL11, ZNF771, FANCA, MPV17L, MIR4518, CEP20, INHBE, GLI1, BEST3, LRRC10, CCT2, MIR3913-2, MIR3913-1, MBD6, FRS2, TCF25

Low copy number (90):
MIR4532, WASF1, SAV1, TENM2, LATS2, DEFA1B, DEFA1, DEFT1P, DEFT1P2, SNAR-A2, SNAR-C5, SNAR-C1, SNAR-C2, SNAR-A12, SNAR-A13, SNAR-A1, NIN, LOC729950, ATP9B, GATB, MIR570, SKAP1, PJA2, HNRNPD, NDUFAF7,
TMEM11, MAG, MLLT3, MUC20, INSYN2B, WT1-AS, GABRR2, CSRP1, TMEM254-AS1, MIR4473, HERC1, USP25, OR4S2, OR4C6, OR4P4, LRRFIP1, GPHN, FRMPD4, RAI14, DOCK2, DSCAML1, MIR4474, BABAM2, LINC00701, MIR491,
NEB, MIR31HG, IFNA4, USP22, GRIK4, SLC44A5, HACD4, SDHAP2, IFNB1, IFNA21, IFNW1, CTNND2, MYLK2, TPX2, MIR3193, ID1, HCK, DUSP15, FOXS1, IRF8, BCL2L1, COX4I2, HM13-AS1, CCM2L, CNTN5,
TM9SF4, MCTS2, HM13, LINC00028, PDRG1, TTLL9, POFUT1, XKR7, PLAGL2, TSPYL3, COMMD7, DEFB124, REM1, DEFB123, DEFB119

Set: ACHN
